Set: Monocyte Fetal Kidney Human
Species: Homo sapiens
Database: Enrichr library CellMarker 2024
Set type: marker genes of a cell type
Resource: http://bio-bigdata.hrbmu.edu.cn/CellMarker/

Genes (796):
ACAA1 ACAP2 ACOD1 ACP3 ACSL1 ACSL3 ACTN1 ACTR2 ADAM17 ADAM8 ADGRE1 ADGRE2 ADGRE3 ADM AGFG1 AGPAT2 AGTRAP AHNAK AHR AIF1 AIMP1 AKIRIN2 ALDH2 ALDH3B1 ALDOA
ALOX5 ALOX5AP ANKLE2 ANKRD13D ANPEP ANXA1 ANXA11 ANXA2 ANXA5 AP1S2 APLP2 APOBEC3A APOBR AQP9 ARF5 ARHGAP26 ARHGDIB ARL5B ARMH1 ARPC1B ARPC2 ARPC3 ARPC5 ARRB2 ARRDC1
ASAH1 ASGR1 ASGR2 ATF1 ATG16L2 ATG3 ATOX1 ATP11A ATP13A3 ATP2B1 ATP5MF ATP5MG ATP5MJ ATP6AP2 ATP6V0B ATP6V0D1 ATP6V0E1 ATP6V1B2 ATXN1 ATXN7L3 AUP1 AZI2 BACH1 BASP1 BATF3
BAX BCL2A1 BCL3 BCL6 BEST1 BID BLVRB BNIP3L BRI3 BRK1 BTF3L4 BTG1 BTG2 C3AR1 C5AR1 CACNA2D3 CALHM6 CALM2 CAPG CAPNS1 CAPZA2 CARD16 CARD19 CARS2 CASP1
CASP4 CAST CCL20 CCND3 CCNI CCPG1 CCR1 CCRL2 CD14 CD1D CD300C CD300E CD300LF CD302 CD37 CD4 CD44 CD48 CD52 CD53 CD55 CD63 CD68 CD74 CD83
CD86 CD93 CDA CDC42 CDC42EP2 CDC42EP3 CDKN1A CEBPB CEBPD CEBPE CES1 CFD CFLAR CFP CHCHD10 CHCHD7 CHMP4A CHP1 CHPT1 CHSY1 CHTF8 CITED2 CKAP4 CLEC12A CLEC4A
CLEC4E CLEC5A CLEC7A CLIC1 CLTB CMTM2 CMTM6 CMTM7 CNPY3 COMMD6 CORO1A CORO2A COTL1 COX17 COX5A COX5B COX6B1 COX7B COX8A CPPED1 CPVL CRIP1 CRISPLD2 CSF2RA CSF3R
CSGALNACT2 CSNK1A1 CSRNP1 CST3 CSTA CTDSP1 CTSB CTSD CTSH CTSS CUX1 CWC25 CXCL1 CXCL16 CXCL3 CXCL8 CYBA CYBB CYP1B1 CYP27B1 CYP46A1 CYRIA CYRIB CYTIP DAZAP2
DDR2 DDX3X DDX60L DENND3 DES DGAT2 DIAPH1 DMXL2 DNAAF1 DNAJA1 DNTTIP2 DOCK2 DOCK5 DPEP2 DPH3 DPYD DSE DUSP1 DUSP6 EBLN2 EDEM1 EEIG2 EFHD2 EHD1 EIF1B
EIF4G2 ELF1 EMILIN2 EMP3 EPM2AIP1 EPN1 EREG ERP29 ERP44 ESYT2 ETS2 EVI2A EVI2B FBP1 FBXL5 FCAR FCER1G FCGR1A FCGR2A FCGR3A FCGR3B FCGRT FCN1 FFAR2 FGD4
FGL2 FGR FKBP1A FKBP1C FKBP8 FMNL1 FOSB FOSL1 FOXO3 FPR1 FPR2 FXYD5 FYB1 G0S2 GAA GABARAPL2 GAPT GAS7 GBP2 GCA GCK GIMAP4 GLIPR1 GLIPR2 GLRX
GLT1D1 GLUL GMFG GMIP GNAI2 GNAI3 GNB2 GNG5 GNS GPAT3 GPBAR1 GPBP1 GPCPD1 GPR84 GPSM3 GPX1 GRB2 GRINA GRK3 GRN GRPEL1 GSTO1 H3-5 HAL HCAR3
HCK HCLS1 HCST HEBP2 HIF1A HK3 HLA-A HLA-B HLA-C HLA-DMA HLA-DRA HLA-DRB1 HLA-DRB5 HLA-E HNMT HP HPSE HSD17B11 HVCN1 ICAM3 IER2 IER3 IFI30 IFITM2 IFNGR1
IFNGR2 IGF2R IGSF6 IL10RA IL17RA IL1A IL1B IL1RAP IL1RN IL6R IQGAP1 IQSEC1 IRAK3 ITGAM ITGAX ITGB2 ITM2B ITPRIP IVNS1ABP JAK1 JAML JMJD1C JTB JUND KDM6B
KLF4 KLF5 KLF6 KLK2 KMT2C KRT23 KYNU LAMP2 LAMTOR1 LAMTOR2 LAMTOR4 LAMTOR5 LAPTM5 LAT2 LBR LCP1 LDLR LGALS1 LGALS13 LGALS3 LILRA1 LILRA2 LILRA4 LILRB1 LILRB2
LILRB3 LIMD2 LIMS1 LIN7A LIPN LITAF LRG1 LRP1 LRPAP1 LRRC25 LRRFIP1 LRRK2 LSM6 LSP1 LST1 LTA4H LTB4R LY86 LYN LYPD3 LYST LYZ MAFB MAN2B1 MAP1LC3B
MAP2K3 MAP7D1 MAPKAPK3 MARCKS MCEMP1 MCL1 MCM2 MCRIP2 MCTP1 MEFV MEGF9 MELTF METTL22 METTL9 MFSD1 MGAM MID1IP1 MIDN MN1 MNDA MPEG1 MRPL33 MS4A4A MS4A6A MSL3
MSN MSRB1 MTHFS MTMR11 MTPN MX2 MXD1 MYADM MYD88 MYO1F MYO1G NAAA NABP1 NACC2 NADK NAIP NAMPT NAPRT NBN NBPF19 NCF1 NCF2 NCF4 NCKAP1L NCOR2
NDEL1 NDUFA1 NDUFA13 NDUFA2 NDUFB1 NDUFS6 NDUFS7 NDUFV3 NFAM1 NFKBIA NFKBID NFKBIZ NIBAN2 NINJ1 NLRC4 NLRP12 NLRP3 NOD2 NOP10 NR1H2 NUDT16 NUMB NUP214 NUP98 OAZ1
OGFRL1 OLIG1 OLIG2 OLR1 ORM1 OSCAR OSM OTUD1 OXSR1 P2RX1 P2RY13 PABPC3 PADI2 PADI4 PAFAH1B2 PAK1 PALM2AKAP2 PARVG PCBP1 PCDHGA5 PDXK PECAM1 PELI1 PFDN5 PGAM1
PGAP1 PGD PGK1 PGLS PGPEP1 PHACTR1 PHLDA2 PICALM PILRA PIM3 PITX3 PKM PKN1 PLAUR PLBD1 PLD4 PLEK PLK3 PLP2 PLSCR1 PLXDC2 PNP PNPLA8 PNRC1 POLE4
POLR2J POR POSTN POU2F2 PPIF PPP1R15A PPT1 PRAM1 PRDX5 PRELID1 PRKCB PROK2 PRR13 PRRX1 PRSS8 PSAP PSEN1 PSMA4 PSMB10 PSMB7 PSMB8 PSME1 PSTPIP1 PTAFR PTGES
PTGS2 PTP4A1 PTP4A2 PTPN6 PTPRC PTPRE PYCARD PYGL QKI QPCT QSOX1 RAB11FIP1 RAB20 RAB27A RAB31 RAB3D RAB5IF RAC1 RAC2 RAE1 RALGDS RAP1B RASA2 RASGRP4 RBM47
RBMS1 RBP7 RELT RETN RFLNB RGL4 RGS10 RGS19 RGS2 RILPL2 RIN3 RIPK2 RIPOR2 RNASE2 RNASE6 RNASET2 RNF13 RNF130 RNF141 RNF144B RNF149 RNF167 RNH1 RSL24D1 RTN3
RTN4 RXRA S100A10 S100A11 S100A12 S100A4 S100A6 S100A8 S100A9 S100P S100Z SAMHD1 SAMSN1 SAT1 SCIMP SCN4B SCO2 SCPEP1 SDCBP SDHB SEC62 SELENOK SELENOT SELL SEMA4A
SERP1 SERPINA1 SERPINB1 SERPINB2 SERPINB6 SERPINB8 SERPINB9 SFT2D1 SH2B2 SH3BGRL3 SH3KBP1 SHKBP1 SHTN1 SIDT2 SIGLEC14 SIGLEC5 SIGLEC7 SIGLEC9 SIRPB1 SKIL SKP1 SLA SLC11A1 SLC15A3 SLC16A3
SLC16A5 SLC16A6 SLC24A4 SLC25A37 SLC2A3 SLC2A6 SLC31A2 SLC36A4 SLC38A2 SLC3A2 SLC43A2 SLC4A1AP SLC7A7 SLCO3A1 SLU7 SMARCD3 SMCO4 SMPDL3A SNX10 SNX2 SNX27 SNX3 SOCS3 SOD2 SORL1
SOX9 SPAG9 SPARC SPATA13 SPG21 SPI1 SPOPL SQOR SRGN SRSF3 SRSF5 SSR1 STAT6 STEAP4 STK17B STK40 STX11 STX3 STXBP2 SULF2 SULT1A1 SYAP1 SYN1 SYTL1 TACC3
TAF13 TAGLN2 TALDO1 TANK TAX1BP1 TBC1D8 TCIRG1 TESC TGFBI THBS1 THEMIS2 TICAM1 TIMP1 TLCD2 TLR2 TLR4 TLR8 TM2D3 TM9SF2 TMBIM4 TMBIM6 TMEM154 TMEM167A TMEM170B TMEM176B
TMEM258 TMEM59 TMEM91 TNFAIP2 TNFAIP3 TNFAIP6 TNFRSF10B TNFRSF12A TNFRSF1A TNFRSF1B TNFRSF8 TNFSF13B TNIP1 TNNI2 TOM1 TOMM7 TP53BP2 TPI1 TPM3 TRA2A TREM1 TRIB1 TRIM25 TRMT6 TRPM4
TRPS1 TSC22D3 TSPO TXN TYMP TYROBP UBA52 UBE2D1 UBE2D3 UBE2V2 UBL7 UPK3A UQCR11 UQCRB USP10 USP15 USP3 UTF1 VAMP8 VASP VCAN VCL VENTX VIM VIPR1
VMP1 VNN1 VNN2 VPS29 VSIR VSTM1 WARS1 WAS WBP4 WIPF1 WSB1 YPEL5 ZEB2 ZFAND5 ZFP36 ZNF106 ZNF267 ZNF385A ZNG1A ZNRD2 ZYX
